Disease: familial benign fleck retina
Species: Homo sapiens
Database: Alliance of Genome Resources disease annotations
Description: A retinal disease characterized by a striking pattern of diffuse, yellow-white, fleck-like lesions extending to the far periphery of the retina but with no apparent visual or electrophysiologic deficits that has material basis in homozygous or compound heterozygous mutation in the PLA2G5 gene on chromosome 1p36.13.
Identifier: DOID:0111677
Synonyms: FAMILIAL BENIGN FLECKED RETINA; FRFB; PLA2G5-RELATED DISORDERS
Parent terms: is a autosomal recessive disease; is a retinal disease; is a Hereditary Eye Diseases
Evidence codes: IAGP association of genotype and phenotype

Associated genes (1):
- PLA2G5 (phospholipase A2 group V): implicated, IAGP
